# lipid biosynthetic process (GO:0008610)

Organism: Rattus norvegicus
Source: miEAA, GO Annotations indirect mature

microRNAs (5):
rno-miR-103-3p, rno-miR-107-3p, rno-miR-122-5p, rno-miR-19b-3p, rno-miR-34a-5p
